Autosomal Dominant Nocturnal Frontal Lobe Epilepsy
Homo sapiens, DisGeNET, curated associations

UMLS: C3696898
Class: Disease or Syndrome

Associated genes (7):
- CHRNA4 (cholinergic receptor nicotinic alpha 4 subunit): score 0.50; ORPHANET; 1 papers
- CHRNB2 (cholinergic receptor nicotinic beta 2 subunit): score 0.50; ORPHANET; 1 papers
- CHRNA2 (cholinergic receptor nicotinic alpha 2 subunit): score 0.48; ORPHANET; 1 papers
- KCNT1 (potassium sodium-activated channel subfamily T member 1): score 0.35; ORPHANET; 1 papers
- CRH (corticotropin releasing hormone): score 0.33; ORPHANET; 1 papers
- DEPDC5 (DEP domain containing 5, GATOR1 subcomplex subunit): score 0.31; ORPHANET; 2 papers
- CABP4 (calcium binding protein 4): score 0.30; ORPHANET; 1 papers
